cytokine metabolic process
Homo sapiens, miEAA, miRPathDB GO Biological process mature

microRNAs (6):
hsa-miR-146a-5p, hsa-miR-146b-5p, hsa-miR-187-3p, hsa-miR-21-5p, hsa-miR-29a-3p, hsa-miR-487b-3p
